familial hypocalciuric hypercalcemia 3
Rattus norvegicus, Alliance of Genome Resources disease annotations

A familial hypocalciuric hypercalcemia that has material basis in heterozygous mutation in the AP2S1 gene on chromosome 19q13.

Identifier: DOID:0060702
Synonyms: AP2S1-RELATED CONDITION; familial benign hypercalcemia, Oklahoma type; familial benign hypercalcemia, Oklahoma variant; familial benign hypercalcemia, type III; familial hypocalciuric hypercalcemia type 3; familial hypocalciuric hypercalcemia type III
Parent terms: is a familial hypocalciuric hypercalcemia
Evidence codes: IEA electronic annotation

Associated genes (1):
- Ap2s1 (adaptor related protein complex 2 subunit sigma 1): implicated via orthology, IEA based on AP2S1 (Hsa)
